Organism: Homo sapiens
Source: Enrichr library BioPlex 2017
Set type: proteins that physically interact with the named protein or belong to its complex
Resource: http://bioplex.hms.harvard.edu/

Genes (25):
MAP2, EPB41L1, RAB3A, HSPA8, SYN1, STX1B, H2BC13, SYT1, GNAO1, GNG2, MAPT, NCAM1, STXBP1, HSPBP1, DPYSL2, ATP4A, CNTN1, SNCB, DNAJC11, VSNL1, SYN2, DPYSL3, CAMK2A, CRMP1, GPM6A

Gene list: ARMC1
